# glycogen storage disease due to phosphoglycerate mutase deficiency

Organism: Homo sapiens
Source: GenCC gene-disease validity submissions

Genes (1):
- PGAM2 (phosphoglycerate mutase 2): strong (autosomal recessive, Genomics England PanelApp); strong (autosomal recessive, Labcorp Genetics (formerly Invitae)) PMID:8447317 PMID:19273759; strong (autosomal recessive, PanelApp Australia) PMID:8447317 PMID:30310767

Identifier: MONDO:0009865
